Organism: Homo sapiens
Source: Harmonizome dataset GO Molecular Function Annotations 2015
Set type: molecular function

Genes (16):
SIRT3, SIRT7, HDAC4, HDAC3, HDAC2, HDAC5, HDAC10, SIRT2, HDAC6, HDAC8, HDAC11, HDAC9, HDAC7, HDAC1, SIRT1, SIRT6

Set: nad-dependent histone deacetylase activity
Catalysis of the reaction: histone N6-acetyl-L-lysine + H2O = histone L-lysine + acetate. This reaction requires the presence of NAD, and represents the removal of an acetyl group from a histone. (Gene Ontology, GO_0017136)
Link: http://amigo.geneontology.org/amigo/term/GO:0017136
